Regulator: Nanog (Nanog homeobox)
Organism: Mus musculus
Source: RegNetwork

Targets (164):
Abcf2, Ahctf1, Ahdc1, Arid5b, Atxn2l, Bysl, Capza1, Capza2, Capzb, Cbx1, Cdc73, Chd4, Csnk2a1, Ddx27, Dido1, Dnaja1, Dnmt3a, Dnmt3b, Dnmt3l, Dnttip1, Dnttip2, Dpy30, Eed, Eif6, Esrrb,
Fbxo30, Foxm1, Fxr1, G3bp2, Gapdh, Gatad2a, Gatad2b, Gdf3, Gnl3, Gnl3l, Gtpbp4, Hdac1, Hdac2, Hells, Hspa4, Hspb1, Hspd1, Igf2bp1, Ilf2, Kat7, Kdm1a, Kpnb1, Krt1, Krt16, Krt5,
Krt6b, Krt9, L1td1, Las1l, Lefty1, Max, Mbd3, Mcm3, Mdn1, Mov10, Msh2, Msh6, Mta1, Mta2, Mybbp1a, Myo1e, Nacc1, Nanog, Nfkb2, Nip7, Nol6, Nono, Nop14, Nr0b1, Nsd2,
Nsun2, Nufip2, Nvl, Orc1, Pabpc1, Parp1, Pbrm1, Pdhb, Pelp1, Pfkp, Phc1, Pin1, Pml, Pogz, Polr2h, Pou5f1, Ppan, Prmt5, Psg22, Psip1, Psmc1, Psmc4, Psmd1, Psmd11, Psmd12,
Psmd2, Psmd6, Psmd7, Rad21, Rbbp4, Rbbp7, Rbm14, Rbmxl2, Rcc2, Rel, Rela, Relb, Rest, Rfc2, Rfc4, Rfc5, Rif1, Rnf2, Rps27, Rps29, Rps3, Rps4l, Rtcb, Ruvbl1, Ruvbl2,
Sall1, Sall4, Senp3, Sin3a, Slc25a13, Slc8a1, Smarca2, Smarca4, Smarca5, Sox2, Sp1, Ssrp1, Stag1, Supt16, Tbx3, Tdh, Tex10, Thoc5, Tlr4, Top2a, Trerf1, Trim27, Trim28, Trip12, Tsr1,
Tuba1a, Tuba4a, Tubb2b, Tubb4b, Tufm, Uhrf1, Virma, Wapl, Wdr18, Xpo4, Zfp281, Zfp345, Zmym2, Zscan10
